Organism: Homo sapiens
Source: miEAA, GO Annotations indirect mature

microRNAs (116):
hsa-miR-106a-5p, hsa-miR-106b-5p, hsa-miR-122b-5p, hsa-miR-125b-2-3p, hsa-miR-1265, hsa-miR-1295b-3p, hsa-miR-1303, hsa-miR-142-3p, hsa-miR-143-5p, hsa-miR-17-5p, hsa-miR-186-5p, hsa-miR-18a-3p, hsa-miR-193b-3p, hsa-miR-1973, hsa-miR-1976, hsa-miR-198, hsa-miR-19a-3p, hsa-miR-19b-3p, hsa-miR-203a-3p, hsa-miR-203a-5p, hsa-miR-20a-5p, hsa-miR-20b-5p, hsa-miR-22-3p, hsa-miR-26b-5p, hsa-miR-302a-3p,
hsa-miR-302b-3p, hsa-miR-302c-3p, hsa-miR-302d-3p, hsa-miR-302e, hsa-miR-3125, hsa-miR-3140-3p, hsa-miR-3155a, hsa-miR-3155b, hsa-miR-3163, hsa-miR-3190-5p, hsa-miR-3200-3p, hsa-miR-342-5p, hsa-miR-3605-3p, hsa-miR-3605-5p, hsa-miR-3609, hsa-miR-3613-3p, hsa-miR-3622b-5p, hsa-miR-3691-3p, hsa-miR-372-3p, hsa-miR-373-3p, hsa-miR-3916, hsa-miR-3929, hsa-miR-4272, hsa-miR-4279, hsa-miR-4318,
hsa-miR-4478, hsa-miR-4494, hsa-miR-4495, hsa-miR-4499, hsa-miR-4513, hsa-miR-4520-2-3p, hsa-miR-4520-3p, hsa-miR-4651, hsa-miR-4664-5p, hsa-miR-4693-5p, hsa-miR-4720-5p, hsa-miR-4722-3p, hsa-miR-4740-3p, hsa-miR-4796-3p, hsa-miR-4799-3p, hsa-miR-484, hsa-miR-499b-5p, hsa-miR-510-3p, hsa-miR-515-5p, hsa-miR-519d-3p, hsa-miR-519d-5p, hsa-miR-519e-5p, hsa-miR-520a-3p, hsa-miR-520b-3p, hsa-miR-520c-3p,
hsa-miR-520d-3p, hsa-miR-520e-3p, hsa-miR-526b-3p, hsa-miR-541-3p, hsa-miR-548ac, hsa-miR-548ah-5p, hsa-miR-548bb-3p, hsa-miR-548d-3p, hsa-miR-548h-3p, hsa-miR-548z, hsa-miR-5588-5p, hsa-miR-5695, hsa-miR-5702, hsa-miR-608, hsa-miR-615-3p, hsa-miR-625-3p, hsa-miR-6512-3p, hsa-miR-654-5p, hsa-miR-6719-3p, hsa-miR-6720-5p, hsa-miR-6727-3p, hsa-miR-6737-5p, hsa-miR-6742-5p, hsa-miR-6747-3p, hsa-miR-6747-5p,
hsa-miR-6769a-5p, hsa-miR-6769b-5p, hsa-miR-6778-3p, hsa-miR-6812-5p, hsa-miR-6819-5p, hsa-miR-6849-3p, hsa-miR-6855-3p, hsa-miR-6859-5p, hsa-miR-6866-5p, hsa-miR-7-5p, hsa-miR-759, hsa-miR-877-5p, hsa-miR-888-3p, hsa-miR-892a, hsa-miR-92a-2-5p, hsa-miR-93-5p

microRNA set: GINS complex (GO:0000811)
